CG15073 (uncharacterized protein)
Drosophila melanogaster, GTRD 18.06

Method: at least one ChIP-seq meta-cluster of the factor in the promoter, -1000 to +100 bp from the transcription start site

Bound genes (121):
- Adck1 (aarF domain containing kinase 1)
- Adk2 (Adenosine kinase 2)
- AIMP1 (aaRS-interacting multifunctional protein 1)
- alpha-Est2 (alpha-Esterase-2)
- alpha-Est3 (alpha-Esterase-3)
- AnxB9 (Annexin B9)
- Art3 (Arginine methyltransferase 3)
- asRNA:CR45612 (antisense RNA:CR45612)
- boi (brother of ihog)
- bves (bves)
- car (carnation)
- CBP (sarcoplasmic calcium-binding protein)
- CenG1A (Centaurin gamma 1A)
- CG10467 (uncharacterized protein)
- CG12194 (uncharacterized protein)
- CG13390 (uncharacterized protein)
- CG14100 (uncharacterized protein)
- CG14710 (uncharacterized protein)
- CG1635 (uncharacterized protein)
- CG17294 (uncharacterized protein)
- CG1888 (uncharacterized protein)
- CG2993 (uncharacterized protein)
- CG30377 (uncharacterized protein)
- CG31650 (uncharacterized protein)
- CG34316 (uncharacterized protein)
- CG42674 (uncharacterized protein)
- CG43897 (uncharacterized protein)
- CG44000 (uncharacterized protein)
- CG44001 (uncharacterized protein)
- CG5098 (uncharacterized protein)
- CG5757 (uncharacterized protein)
- CG6023 (uncharacterized protein)
- CG7739 (uncharacterized protein)
- CG8079 (uncharacterized protein)
- CG8353 (uncharacterized protein)
- CG8360 (uncharacterized protein)
- CG8372 (uncharacterized protein)
- CG8468 (uncharacterized protein)
- CG9004 (uncharacterized protein)
- CG9147 (uncharacterized protein)
- CG9399 (uncharacterized protein)
- CHMP2B (Charged multivesicular body protein 2b)
- Chro (Chromator)
- Cortactin (cortactin)
- Dfd (Deformed)
- eIF2Bbeta (eukaryotic translation initiation factor 2B subunit beta)
- Fbw5 (F-box and WD repeat domain containing 5)
- fray (frayed)
- galectin (galectin)
- Galphao (G protein alpha subunit o)
- gish (gilgamesh)
- Gprk2 (G protein-coupled receptor kinase 2)
- Grip71 (Grip71)
- Grip84 (Gamma-tubulin ring protein 84)
- HmgD (High mobility group protein D)
- HmgZ (HMG protein Z)
- Hsp27 (Heat shock protein 27)
- Ih (I[[h]] channel)
- jtb (jetboil)
- Kcmf1 (Potassium channel modulatory factor 1)
- Keap1 (Keap1)
- larp (La related protein)
- Lk6 (Lk6 kinase)
- lncRNA:CR31044 (long non-coding RNA::CR31044)
- lncRNA:CR31840 (long non-coding RNA:CR31840)
- lncRNA:CR42794 (long non-coding RNA:CR42794)
- lncRNA:CR43287 (long non-coding RNA:CR43287)
- lncRNA:CR44810 (long non-coding RNA:CR44810)
- lncRNA:CR44977 (long non-coding RNA:CR44977)
- lncRNA:CR45352 (long non-coding RNA:CR45352)
- lncRNA:CR45643 (long non-coding RNA:CR45643)
- lncRNA:CR45645 (long non-coding RNA:CR45645)
- loj (logjam)
- Mctp (Multiple C2 domain and transmembrane region protein)
- Mef2 (Myocyte enhancer factor 2)
- MFS10 (Major Facilitator Superfamily Transporter 10)
- Mppe (Metallophosphoesterase)
- mRpL23 (mitochondrial ribosomal protein L23)
- mRpL41 (mitochondrial ribosomal protein L41)
- mRpS10 (mitochondrial ribosomal protein S10)
- mRpS23 (mitochondrial ribosomal protein S23)
- mtd (mustard)
- MYPT-75D (Myosin phosphatase targeting subunit 75D)
- ND-SGDH (NADH dehydrogenase (ubiquinone) SGDH subunit)
- Orct (Organic cation transporter)
- org-1 (optomotor-blind-related-gene-1)
- Pal1 (Peptidyl-alpha-hydroxyglycine-alpha-amidating lyase 1)
- PAN2 (Poly(A)-binding protein-dependent poly(A) ribonuclease 2)
- Pdrg1 (Pdrg1 prefoldin-like subunit)
- pds5 (precocious dissociation of sisters 5)
- PNPase (Polynucleotide phosphorylase)
- px (plexus)
- Rab30 (Rab30)
- Rac2 (Rac2)
- Ras85D (Ras oncogene at 85D)
- Rfx (Rfx)
- Rlb1 (Rlb1)
- RluA-1 (RluA pseudouridine synthase 1)
- Rtnl1 (Reticulon-like1)
- S6KL (S6 Kinase Like)
- SCCRO (Squamous cell carcinoma-related oncogene)
- SdhD (Succinate dehydrogenase, subunit D)
- sgll (sugarlethal)
- shep (alan shepard)
- sky (skywalker)
- slgA (sluggish A)
- Smr (Smrter)
- Sod3 (Superoxide dismutase 3)
- Sox102F (Sox102F)
- Sox14 (Sox box protein 14)
- SP1173 (SP1173)
- sp3 (spermathreecae)
- Ssl1 (Suppressor of stem-loop mutation)
- Stt3A (Catalytic subunit 3A of the oligosaccharyltransferase complex)
- tank (tank)
- Tcs5 (Threonyl-carbamoyl synthesis 5)
- Top1 (Topoisomerase 1)
- TRAM (TRAM)
- Ugalt (UDP-galactose transporter)
- vir-1 (virus-induced RNA 1)
- wgn (wengen)
